Organism: Homo sapiens
Source: DIANA-TarBase v9

Targets supported by PAR-CLIP (92):
AAK1 ABCA12 ADD1 AGFG2 ALDH6A1 ANO6 ARHGEF7 ATXN7L3 BOD1 BRWD1 CASC3 CCND2 CDC73 CDK5RAP1 CLINT1 CPEB4 CRTC2 CTDSPL2 CTNNA2 DCTN4 DHX9 DIAPH1 EIF2AK1 EMP2 ERF
ERLIN1 F8 FBXW7 FHIP2A FRS2 FUBP1 GAA H2AX H4C4 HIF1A INPP5A KAT6A KAT6B KMT2D KRABD2 LCOR LOC112694756 MAP3K14 MARCHF7 MPZL1 MT-ND4 MYB MYLIP NCAM1 NCKAP1
NMT1 NPTN NSD3 NUFIP2 PCNA POLH POU2F1 POU2F2 PPP1R10 PPP2CB PURB RAPGEF2 RGS1 SFPQ SH3PXD2A SIK2 SLC19A2 SLC30A5 SMARCA2 SMG1 SNX1 SOX9 SP1 SRPK1 SRRM2
STARD7 STMP1 SURF4 TDP2 TENT4A THOC2 TMEM177 TMPO TRAM2 UBE2E1 UBXN7 UNC13B USP11 ZFAT ZNF439 ZNF827 ZNF850

microRNA: hsa-miR-2116-3p
